Organism: Homo sapiens
Source: Gene Ontology annotations
Aspect: biological process
Evidence codes: IEA electronic annotation; ISS sequence or structural similarity; TAS traceable author statement

Genes annotated directly (3):
- ENTPD5 (ectonucleoside triphosphate diphosphohydrolase 5): acts upstream of positive effect, ISS
- SELENOF (selenoprotein F): involved in, TAS PMID:11278576; IEA
- UGGT1 (UDP-glucose glycoprotein glucosyltransferase 1): involved in, TAS PMID:10694380

GO term: 'de novo' post-translational protein folding
The process of assisting in the correct noncovalent folding of newly formed polypeptides or folding intermediates of polypeptides that have exited the ribosome and/or have been stabilized and transferred by other chaperone proteins. This process could involve several cycles of ATP hydrolysis.
Identifier: GO:0051084
Synonyms: 'de novo' posttranslational protein folding
Parent terms: is a 'de novo' protein folding
